# ZNF510 (zinc finger protein 510)

Organism: Homo sapiens
Source: ChEA3 tissue library, osteoblast
Content: genes co-expressed with the factor in samples of this tissue

Co-expressed genes (300):
FRS2, ZSCAN23, ZNF615, XRN1, MKLN1, ZNF436, SNRK, DENND4C, KRABD2, ZYG11B, CPLANE1, ZBTB33, ASB7, ZKSCAN8, PIKFYVE, TRAPPC11, DMXL1, KIF27, AASDH, JMY, SETX, BLTP1, LCA5, ZNF624, USP34,
ZNF573, SMAD4, TNKS, ZSCAN31, BBS12, MED13, SNX13, PSEN1, DOP1A, VPS13D, SHPRH, NF1, ATG2B, ZBTB37, ASB8, ACAP2, VPS13B, HECTD1, ZNF354C, ZBTB44, STX17, UBR2, JMJD1C, ZNF322, TTBK2,
ZNF780B, IFT70B, ZNF776, ZFYVE9, RB1CC1, PLEKHM3, ZNF81, CMTR2, ZNF17, ZSCAN12, ELF2, UBN2, RALGAPA1, SERAC1, ATM, EPS15, BRD10, POFUT3, APPBP2, EPM2AIP1, UBE4A, ZC3H11A, ZNF91, UBXN7, ZNF148,
VPS50, ECPAS, INVS, TRAPPC8, ZNF75D, SPG11, SCYL3, MON2, ZZZ3, MIER1, LRBA, WASHC4, KMT2C, ZXDB, ARHGEF12, ZNF613, BRWD1, TBC1D12, ATF7IP, TOGARAM1, WDR35, ZNF181, TMEM106B, TRIM13, RBM12B,
ZNF623, RESF1, EXOC4, CAND1, ZBTB11, ZNF836, AFTPH, INO80D, ZBTB41, SNX14, N4BP2, WDFY3, FBXL4, TTC21B, MPDZ, ZNF772, PRKAR1A, ZNF658, FAM185A, USP24, FBXO38, DST, SLC30A7, NUFIP2, BTBD8,
ZMYM2, ARHGAP12, NCOA2, SP1, ZNF879, ATAD2B, ZNF484, UBR5, MED23, ATF2, LNPEP, ARHGAP5, ERCC6L2, ZNF570, TRPM7, CCNT1, GAB1, FOXJ3, ANKRD36, DCAF17, ZNF417, TDRD3, TBC1D5, ELK4, TOR1AIP1,
USP9X, CLIP4, SWT1, RBMS3, RAB11FIP1P1, DSE, CAPN7, ZNF808, SIKE1, LINS1, KDM5A, SMG1, S100PBP, ZBTB1, ZNF304, CNOT6L, ARID2, ANKIB1, VWA8, CARF, PHKB, TNKS2, ZNF221, NOTCH2, CEP85L,
PARGP1, DNAJC13, ZBTB10, BMPR1A, SPAST, PAPOLG, SLC49A4, HIPK3, ASH1L, HERC1, NHLRC2, ZNF638, ZNF112, HMBOX1, B3GALNT2, ZBED6, RIMKLBP2, ZNF236, SPIN1, CEP350, SAXO6, HELZ, GABPA, HBP1, UBR4,
CACUL1, RNF169, SETDB1, TCP11L2, BIRC6, KANSL1L, LRRC37A16P, TAOK1, TASOR, PTAR1, WDR11, PIK3C2A, PDS5A, LONP2, MAPK14, FAT4, SMAD5, ETAA1, USP45, CPNE3, PALS2, FBXO3, BRAF, PIAS1, RNF139,
TRIM33, BICC1, PHC3, TBL1XR1, ZNF652, TECRL, ATMIN, NBAS, HYCC2, MIB1, COG3, IARS1, ZNF140, AHR, GAPVD1, HCFC2, PYGO1, FBXW11, TRAM1, DENND4A, WDR7, PPM1A, USP22, POLK, TRIM2,
PMS2, BBX, POU2F1, GPC6, PIK3R4, ZNF708, KIDINS220, TPP2, PCNX1, DENND1B, MIA3, FAM171B, BBS9, ZRANB1, MYCBP2, ZNF782, ANGEL2, PTPN4, TTC34, RNF180, SCAF11, ZFP37, ZNF227, PKN2, ATP11B,
MORC3, ZMYM5, MTMR3, EML4, SLC39A9, MGA, ANKRD36C, PGBD2, ZFYVE16, VPS13C, AC092835.2, ZFX, MACF1, GXYLT2, SKIC3, ZNF441, RP11-274B21.1, ATG14, CASD1, TMEM135, IFT70A, FBXO25, ZNF737, VPS8, MARCHF8
